Set: MMP13
Species: Homo sapiens
Database: Harmonizome dataset Pathway Commons Protein-Protein Interactions
Description: matrix metallopeptidase 13. Proteins of the matrix metalloproteinase (MMP) family are involved in the breakdown of extracellular matrix in normal physiological processes, such as embryonic development, reproduction, and tissue remodeling, as well as in disease processes, such as arthritis and metastasis. Most MMP's are secreted as inactive proproteins which are activated when cleaved by extracellular proteinases. The protein encoded by this gene cleaves type II collagen more efficiently than types I and III. It may be involved in articular cartilage turnover and cartilage pathophysiology associated with osteoarthritis. The gene is part of a cluster of MMP genes which localize to chromosome 11q22.3. [provided by RefSeq, Jul 2008] (NCBI Entrez Gene Database, 4322)
Link: http://www.ncbi.nlm.nih.gov/gene/4322
Set type: interacting protein
Association: protein-protein associations from low-throughput or high-throughput protein-protein interaction data
Measurement: association by data aggregation

Genes (29):
ACAN, ADAMTS5, BCAN, CCL7, CDH1, CDH3, COL14A1, COL15A1, COL18A1, COL2A1, COL9A1, COL9A2, COL9A3, CTSK, F12, HSPG2, LAMA3, LAMB3, LAMC2, LPA, LRP1, MAX, MMP14, MMP16, MMP3,
MMP9, PLG, PRSS1, TIMP3
